medial cortex
Candida dubliniensis CD36, Gene Ontology annotations

A medial cortical band overlaying the nucleus which acts as a landmark for contractile ring positioning and plays a role in cell cycle regulation.

Identifier: GO:0031097
Synonyms: medial ring
Parent terms: is a cell cortex region; part of cell division site
Child terms with annotated genes: medial cortex septin ring (3); medial cortical node (7)
Aspect: cellular component
Evidence codes: IEA electronic annotation

Genes annotated directly: located in, IEA (21):
ARP2 BNI1 CAS4 CD36_12670 CD36_32810 CD36_41840 CDC3 COF1 GIN4 KIN2 MOB1 MYO1 MYO2 MYO5 PFY1 RHO1 RVS161 RVS167 SAC6 SAC7 SLA2

Further genes annotated to more specific terms (7):
- CD36_60210 (ubiquitin-conjugating protein)
- CDC10 (septin)
- CDC12 (septin)
- HOF1 (formin-binding protein)
- IQG1 (Iqg1p)
- MLC1 (Mlc1p)
- SEC2 (guanine nucleotide exchange factor)
